Organism: Mus musculus
Source: Rat Genome Database disease ontology annotations
Evidence codes: IAGP association of genotype and phenotype; ISO sequence orthology

Genes annotated directly (1):
- Usp45 (ubiquitin specific petidase 45): IAGP from MouseDO; ISO from OMIM; ISO from ClinVar PMID:25741868

Disease: Leber congenital amaurosis 19
A Leber congenital amaurosis that has material basis in mutation in the USP45 gene on chromosome 6q16.
Identifier: DOID:0081169
Synonyms: LCA19
Parent terms: is a Leber congenital amaurosis
